Nr2c1 (nuclear receptor subfamily 2, group C, member 1)
Mus musculus, TFLink, small- and large-scale evidence

Targets (3):
- Gata1 (GATA binding protein 1)
- Pou5f1 (POU domain, class 5, transcription factor 1)
- Esr1 (estrogen receptor 1 (alpha))
